ZNF518A (zinc finger protein 518A)
Homo sapiens, ChEA3 tissue library, lymphatic

Content: genes co-expressed with the factor in samples of this tissue

Co-expressed genes (300):
AC005779.2, HSFY2, TSSK1B, RP11-402G3.5, AC009120.3, CTD-2547E10.6, GS1-259H13.13, TRGV1, VPS11, H2BC1, TRPC5OS, RP11-123K3.4, CD99P1, CTD-2313N18.7, RNASE11, SUGT1P1, RP11-111F5.5, RP11-303G3.6, RP11-128B16.5, BMS1P4, CASP8AP2, PGBD4P3, ENPP7P1, PARGP1, HCG22,
PFN1P4, RP1-172N19.1, SMURF2P1, RP5-937E21.8, DEFB109B, BMS1P7, NBPF1, MIPEPP3, RP11-141C7.2, RP11-402G3.3, CXorf51B, RP1-302G2.5, ALG1L2, CDIPTOSP, CATSPERZ, RP11-392E22.5, ARMH4, RP11-885B4.2, RP11-505K9.4, FAM238A, RP3-465N24.5, DEFB109D, ANKRD18CP, FIGNL2, TUBA3C,
SMIM2, MRPL35P3, CTD-2666L21.1, PDZK1P1, NBPF5P, CST13P, RP11-382B18.5, RP11-343C2.9, ZBTB45P1, TPTE, TRIM26BP, HCG27, CCDC179, PPP1R2B, RFX4, GNRHR, AC096579.13, WASHC2EP, CSPG4P11, TDH, STRIP1, MRPS31P4, AC007875.2, RPL23AP53, C16orf82,
WASHC2FP, BMS1P3, RNY4P13, RP4-614O4.11, RP11-343C2.7, LA16C-306E5.2, FUT4, GPR79P, RP11-795F19.5, RP3-511B24.5, RP11-84A14.6, HMGB3P20, DCP1A, CFAP99, XX-FW81066F1.2, NUPR2, CEP164P1, RP11-574E24.3, CTB-161M19.2, ANKRD20A5P, RP11-73B2.6, PPP1R2, FAM236A, POLR1HASP, OR7E47P,
RP11-206L10.8, AC068279.3, RP13-33H18.1, SPNS1, RP11-27I1.4, RP11-262H14.11, BMS1P2, ZFP90, ADAM7, RPS21P4, AC092835.2, ATE1OSP, RP11-407P15.1, CCDC150P1, RP11-453E17.3, ALX3, AC010547.9, PFN1P3, RP11-690I21.3, RP11-6B6.3, AC004381.8, RIOX1, MRPS31P5, AF011889.5, RP11-15H20.8,
ZNF550, AC093642.5, NOL12, SLC71A3P, SERGEF, RP11-43F13.1, NR2E3, CSNK1G1, TUBA3E, ESRRAP2, GLUD1P2, PARG, AC130709.1, WEE2, RP11-756A22.7, POLDIP2, ERICH6, THTPA, E2F4, BBOF1, RP11-475I24.9, CSPG4P10, NKAPP1, TRGV2, AC016582.2,
AC213203.1, PRIM2, RP11-763B22.3, RP11-23J9.6, ANOS2P, GAPDHS, TTC36, RP11-1223D19.1, LRRC37BP1, LINC00680, RP1-283E3.4, ZNF718, INHCAP, RP11-322N21.2, CCDC180, PFN1P8, PSPC1P1, SCAMP1, RP1-37E16.12, PPP1R2P1, CCDC196, CH17-478G19.2, PAIP2, LRRC77P, LRRC7,
SRP54-AS1, TEX21P, FER1L5, SSUH2, ZNF512, AC010980.2, ABHD16A, RP11-508N22.9, AC007228.8, CSPG4P5, ZC3H10, POM121L9P, RP11-6L6.2, RPL23AP87, PGAM2, UBE2Q2P1, RP11-295P9.13, KIZ, SPDYE18, RP11-346J10.2, GS1-600G8.4, TMEM265, OR7E126P, LINC00674, RBBP4P2,
RP11-50E11.2, PDXDC2P, MDP1, GFOD3P, ULK4P2, RP11-369J21.13, GCSHP3, OR5BK1P, KCNJ13, CAPN3, GOLGA8M, ZNF154, IFT70B, INCA1, SUGT1P3, RP11-23J9.7, RASA4DP, KIF27, RPL7P42, EIF4ENIF1, BMS1, PDPK1, XXBAC-BPG32J3.20, RP11-458D21.5, RP3-461F17.3,
MRPL46, RP11-249L12.1, FGF11, RP11-495P10.10, JRK, RP13-726E6.2, PKD1L3, RP11-141C7.5, PDPK2P, STPG4, PCBP2, PLA2G15, ZNF705EP, RP11-55J15.2, R3HDM2, RP11-192I24.1, FADD, PDPR, PDXDC1, LIAT1, BRD3OS, RP11-104G3.2, RP11-69A21.2, CCDC192, RP11-643G16.4,
RPSAP41, RP11-611O2.3, CHMP4A, CCDC200, MATN1, PARP4P3, FDPSP7, PAGE2B, OBI1, RP4-533D7.3, SYNJ2BP-COX16, AC008132.13, ZNF629, AC000095.12, CHFR, ERVK3-1, IDSP1, PFN1P6, RP11-106M3.2, TRIM17, ATG101, RP11-697N18.3, CERS6, OR2C3, NEURL4,
RP11-108M9.5, EMG1, NKX6-2, RP11-113D6.10, SAPCD1, RPL23AP34, ADAM20P1, ZNF596, AC006116.20, AL450992.6, RP11-204M4.2, ZFTA, TSGA10IP, ST3GAL1P1, SPEM1, TMEM191A, SDHAP1, C6orf47, AC131097.4, ACYP2, CH17-270A2.2, UBE2Q2P2, FAM182B, PRM2, ZNF705A
